Organism: Homo sapiens
Source: Enrichr library ClinVar 2025
Set type: genes associated with a disease
Resource: https://www.ncbi.nlm.nih.gov/clinvar/

Genes (16):
CACNA1C, SNTA1, SCN5A, PTPN11, AKAP9, CYP51A1, CAV3, KCNJ5, KCNJ2, KCNQ1, SLC2A2, KCNH2, KCNE1, TTR, SCN4B, KCNE2

Gene list: CONGENITAL LONG QT SYNDROME
